Organism: Homo sapiens
Source: Enrichr library DisGeNET
Set type: genes associated with a disease
Resource: https://www.disgenet.org

Genes (21):
- ADAMTS2 (ADAM metallopeptidase with thrombospondin type 1 motif 2)
- C1R (complement C1r)
- ELMO2 (engulfment and cell motility 2)
- F10 (coagulation factor X)
- F2 (coagulation factor II, thrombin)
- F7 (coagulation factor VII)
- FERMT1 (FERM domain containing kindlin 1)
- FGA (fibrinogen alpha chain)
- FGB (fibrinogen beta chain)
- FGG (fibrinogen gamma chain)
- GBA1 (glucosylceramidase beta 1)
- GP1BA (glycoprotein Ib platelet subunit alpha)
- HPS1 (HPS1 biogenesis of lysosomal organelles complex 3 subunit 1)
- ITGA2B (integrin subunit alpha 2b)
- ITGB3 (integrin subunit beta 3)
- JAK2 (Janus kinase 2)
- LYST (lysosomal trafficking regulator)
- MPL (MPL proto-oncogene, thrombopoietin receptor)
- MYD88 (MYD88 innate immune signal transduction adaptor)
- SCARB2 (scavenger receptor class B member 2)
- TET2 (tet methylcytosine dioxygenase 2)

Set: Gingival Hemorrhage
